Disease: Warsaw breakage syndrome
Species: Homo sapiens
Database: Rat Genome Database disease ontology annotations
Description: A syndrome mainly characterized by severe congenital microcephaly, growth restriction, and sensorineural hearing loss due to cochlear hypoplasia and that has material basis in homozygous or compound heterozygous mutation in the DDX11 gene on chromosome 12p11.
Identifier: DOID:0060535
Synonyms: WABS
Parent terms: is a autosomal recessive disease; is a syndrome; is a Chromosome Breakage
Evidence codes: IAGP association of genotype and phenotype

Genes annotated directly (1):
- DDX11 (DEAD/H-box helicase 11): IAGP from ClinVar; IAGP from OMIM; IAGP from ClinVar PMID:16199547; 4 more
